Organism: Homo sapiens
Source: miEAA, NPInter precursor

microRNAs (2):
- hsa-mir-320a
- hsa-mir-1296

microRNA set: POLR2F
